Organism: Homo sapiens
Source: Harmonizome dataset DisGeNET Gene-Disease Associations
Set type: disease
Association: gene-disease associations curated from genetic association studies
Measurement: genetic association by data aggregation from genome-wide association and other genetic association studies

Genes (16):
NR1I3, BRAF, CASR, LAMC2, TRIM13, CSF2, KIAA1549, SPG7, CXADR, ALK, PRKAR1A, EGFR, SHH, ERBB2, ABL1, ARR3

Set: Leptomeningeal Neoplasms
Link: https://www.disgenet.org/browser/0/1/0/C0751297
